Organism: Saccharomyces cerevisiae S288C
Source: Gene Ontology annotations
Aspect: biological process
Evidence codes: IDA direct assay; IMP mutant phenotype

Genes annotated directly (1):
- SDH5 (succinate dehydrogenase assembly factor SDH5): involved in, IDA (has input SDH1) PMID:19628817; IMP PMID:24954416

GO term: protein flavinylation
The addition of a flavin group to a protein amino acid.
Identifier: GO:0017013
Synonyms: protein amino acid flavinylation
Parent terms: is a protein modification process
